# intracellular receptor signaling pathway

Organism: Danio rerio
Source: Gene Ontology annotations
Aspect: biological process
Evidence codes: IBA biological aspect of ancestor; IEA electronic annotation

The series of molecular signals initiated by a ligand binding to a receptor located within a cell.

Genes annotated directly: involved in, IBA (8):
- pparaa (peroxisome proliferator-activated receptor alpha a)
- vdrb (vitamin D receptor b)
- nr1h3 (nuclear receptor subfamily 1, group H, member 3)
- nr1d4a (nuclear receptor subfamily 1, group D, member 4a)
- nr1h5 (nuclear receptor subfamily 1, group H, member 5)
- nr1d1 (nuclear receptor subfamily 1, group d, member 1)
- vdra (vitamin D receptor a)
- pparda (peroxisome proliferator-activated receptor delta a)

Genes annotated directly: involved in, IEA (19):
- hnf4g (hepatocyte nuclear factor 4, gamma)
- nr4a3 (nuclear receptor subfamily 4, group A, member 3)
- nr2f1a (nuclear receptor subfamily 2, group F, member 1a)
- roraa (RAR-related orphan receptor A, paralog a)
- hnf4a (hepatocyte nuclear factor 4, alpha)
- nr5a2 (nuclear receptor subfamily 5, group A, member 2)
- esrra (estrogen related receptor alpha)
- esrrd (estrogen-related receptor delta)
- nr2f1b (nuclear receptor subfamily 2, group F, member 1b)
- nr2f6b (nuclear receptor subfamily 2, group F, member 6b)
- rorcb (RAR-related orphan receptor C b)
- nr4a1 (nuclear receptor subfamily 4, group A, member 1)
- nr6a1a (nuclear receptor subfamily 6, group A, member 1a)
- rorc (RAR-related orphan receptor C)
- nr1i2 (nuclear receptor subfamily 1, group I, member 2)
- nr2f5 (nuclear receptor subfamily 2, group F, member 5)
- nr1d2a (nuclear receptor subfamily 1, group D, member 2a)
- nr6a1b (nuclear receptor subfamily 6, group A, member 1b)
- rorab (RAR-related orphan receptor A, paralog b)

Further genes annotated to more specific terms (38):
- abhd2a (abhydrolase domain containing 2, acylglycerol lipase a)
- abhd2b (abhydrolase domain containing 2, acylglycerol lipase b)
- apc (APC regulator of WNT signaling pathway)
- cdx4 (caudal type homeobox 4)
- ctbp1l (C-terminal binding protein 1-like)
- cyp26a1 (cytochrome P450 family 26 subfamily A member 1)
- esr1 (estrogen receptor 1)
- esr2a (estrogen receptor 2a)
- esr2b (estrogen receptor 2b)
- esrrb (estrogen related receptor beta)
- esrrga (estrogen related receptor gamma a)
- esrrgb (estrogen related receptor gamma b)
- fam120b (family with sequence similarity 120 member B)
- gper1 (G protein-coupled estrogen receptor 1)
- mavs (mitochondrial antiviral signaling protein)
- nlrp3 (NLR family pyrin domain containing 3)
- opn1sw2 (opsin 1 (cone pigments), short-wave-sensitive 2)
- paqr7a (progestin and adipoQ receptor family member VII, a)
- paqr7b (progestin and adipoQ receptor family member VII, b)
- pitx2 (paired-like homeodomain 2)
- pknox1.2 (pbx/knotted 1 homeobox 1.2)
- ptf1a (pancreas associated transcription factor 1a)
- raraa (retinoic acid receptor, alpha a)
- rarab (retinoic acid receptor, alpha b)
- rarga (retinoic acid receptor gamma a)
- rargb (retinoic acid receptor, gamma b)
- rwdd1 (RWD domain containing 1)
- rxraa (retinoid X receptor, alpha a)
- rxrab (retinoid x receptor, alpha b)
- rxrba (retinoid x receptor, beta a)
- rxrbb (retinoid x receptor, beta b)
- rxrga (retinoid x receptor, gamma a)
- rxrgb (retinoid X receptor, gamma b)
- src (SRC proto-oncogene, non-receptor tyrosine kinase)
- sting1 (stimulator of interferon response cGAMP interactor 1)
- thraa (thyroid hormone receptor alpha a)
- thrab (thyroid hormone receptor alpha b)
- thrb (thyroid hormone receptor beta)

Identifier: GO:0030522
Synonyms: intracellular receptor mediated signaling pathway; intracellular receptor-mediated signaling pathway; intracellular receptor-mediated signalling pathway
Parent terms: is a intracellular signal transduction
Child terms with annotated genes: cytoplasmic pattern recognition receptor signaling pathway (3); blue light signaling pathway (1); nuclear receptor-mediated signaling pathway (37)
